Organism: Gallus gallus
Source: Gene Ontology annotations
Aspect: biological process
Evidence codes: IBA biological aspect of ancestor; IEA electronic annotation; ISS sequence or structural similarity

Genes annotated directly (8):
- EYA1 (EYA transcriptional coactivator and phosphatase 1): involved in, ISS
- EYA2 (EYA transcriptional coactivator and phosphatase 2): involved in, IBA
- NPAS2 (neuronal PAS domain protein 2): involved in, IEA; ISS
- UIMC1 (ubiquitin interaction motif containing 1): involved in, IBA; IEA
- ABRAXAS1 (abraxas 1, BRCA1 A complex subunit): involved in, IEA; ISS
- EYA3 (EYA transcriptional coactivator and phosphatase 3): involved in, IBA; IEA; ISS
- EYA4 (EYA transcriptional coactivator and phosphatase 4): involved in, IBA
- BRE (brain and reproductive organ-expressed (TNFRSF1A modulator)): involved in, IEA; ISS

Genes annotated directly: involved in, IEA (20):
SMCHD1, BRCA1, TRIM28, BRCC3, BABAM1, SIRT1, CCDC117, YY2, RNF168, NFRKB, FGF10, INO80D, RNF8, INO80C, INO80, EGFR, ACTL6A, ACTR8, ERCC6, PCNA

Further genes annotated to more specific terms (38):
- PARP1 (poly(ADP-ribose) polymerase 1)
- VPS72 (vacuolar protein sorting 72 homolog)
- EPC2 (enhancer of polycomb homolog 2)
- HDAC10 (histone deacetylase 10)
- RAD50
- SPIRE1 (spire type actin nucleation factor 1)
- FANCB (Fanconi anemia complementation group B)
- SPIRE2 (spire-type actin nucleation factor 2)
- MGMT (O-6-methylguanine-DNA methyltransferase)
- ING3 (inhibitor of growth family member 3)
- EP400 (E1A binding protein p400)
- MRE11
- HDGFRP2 (hepatoma-derived growth factor-related protein 2)
- MRGBP (MRG domain binding protein)
- CREBBP (CREB binding protein)
- SKP2 (S-phase kinase associated protein 2)
- FAM168A (family with sequence similarity 168 member A)
- KMT5B (lysine methyltransferase 5B)
- NBN (nibrin)
- TIMELESS (timeless circadian clock)
- FOXM1 (forkhead box M1)
- HELQ (helicase, POLQ-like)
- SLF1 (SMC5-SMC6 complex localization factor 1)
- RIF1 (replication timing regulatory factor 1)
- WDR48 (WD repeat domain 48)
- SLF2 (SMC5-SMC6 complex localization factor 2)
- PRKDC (protein kinase, DNA-activated, catalytic polypeptide)
- RAD51AP1 (RAD51 associated protein 1)
- PARP3 (poly(ADP-ribose) polymerase family member 3)
- SHLD3 (shieldin complex subunit 3)
- BRD8 (bromodomain containing 8)
- PIAS4 (protein inhibitor of activated STAT 4)
- YEATS4 (YEATS domain containing 4)
- ACTR2 (ARP2 actin related protein 2)
- DDX11 (DEAD/H-box helicase 11)
- SHLD2 (shieldin complex subunit 2)
- ATM (ATM serine/threonine kinase)
- RNF126 (ring finger protein 126)

GO term: positive regulation of DNA repair
Any process that activates or increases the frequency, rate or extent of DNA repair.
Identifier: GO:0045739
Synonyms: up regulation of DNA repair; up-regulation of DNA repair; upregulation of DNA repair
Parent terms: is a regulation of DNA repair; is a positive regulation of response to stimulus; is a positive regulation of DNA metabolic process
Regulates: positively regulates DNA repair
Child terms with annotated genes: positive regulation of mismatch repair (1); positive regulation of base-excision repair (1); positive regulation of double-strand break repair (41)
